GO term: cellular response to cAMP
Species: Danio rerio
Database: Gene Ontology annotations
Description: Any process that results in a change in state or activity of a cell (in terms of movement, secretion, enzyme production, gene expression, etc.) as a result of a cAMP (cyclic AMP, adenosine 3',5'-cyclophosphate) stimulus.
Identifier: GO:0071320
Synonyms: cellular response to 3',5' cAMP; cellular response to 3',5'-cAMP; cellular response to adenosine 3',5'-cyclophosphate; cellular response to cyclic AMP
Parent terms: is a response to cAMP; is a cellular response to nitrogen compound; is a cellular response to oxygen-containing compound
Aspect: biological process
Evidence codes: IBA biological aspect of ancestor

Genes annotated directly: involved in, IBA (5):
- crtc1a (CREB regulated transcription coactivator 1a)
- crtc2 (CREB regulated transcription coactivator 2)
- crtc3 (CREB regulated transcription coactivator 3)
- rap1ab (RAP1A, member of RAS oncogene family b)
- rap1b (RAP1B, member of RAS oncogene family)
